# CTCF GM12873 HG19

Organism: Homo sapiens
Source: ChEA3, ENCODE ChIP-seq library
Content: genes bound by the factor in one ENCODE ChIP-seq experiment

Putative targets (1859):
TOMM34, BRAP, CNPY2, SCAMP1, EHD1, IER3, USP4, RASGEF1C, HAUS6, INPP5F, PHKB, ATXN3, SLC31A2, EHD2, ANKRD2, CARM1, ESR1, UQCRC1, RSL24D1, CDKN2B-AS1, REPS1, TTC33, TSEN2, UBE2Z, SKA3,
IGBP1, PTPN18, CEP120, STARD7, MOGS, SWAP70, TMED8, GSTZ1, CHAC2, TTC5, ARAP2, CCBE1, GMFB, PLRG1, ZNF555, STEAP2, CENPV, GLIPR1L2, EP300, MSN, RBM47, SLC2A11, SH3BGRL, TMEM51, MIMS1,
GDPD1, RNF216, FXN, GABPB2, ECI1, ZNF398, CYB561D1, AGAP2, MDC1, TRPC2, TLCD1, HNRNPUL1, PACC1, ARF6, NDUFA8, NDUFB10, NDUFA6, SNX13, PHLDA3, PTPRU, EDN1, OCIAD2, KHK, KIF21A, TAF12,
KIFBP, MIR155HG, ECE2, TXNRD1, ROM1, MAPK1, ESAM, TCL1A, F5, FAM201A, ZRANB2, STXBP2, TRIM59, ZNF815P, NEK5, SLAIN2, IBA57, ZNF781, CAPZA2, CSDE1, ZNF362, DFFB, VCF1, NUDT16L1, LMBR1L,
ADCK2, MPPED2, NDUFA7, PGD, IFI35, MRPL55, ERCC5, ALDH5A1, RFC2, MNMIP1, ACBD6, NOTUM, ADAM22, PXYLP1, PTGS2, ARL8B, TTLL4, NDUFAB1, MRPL39, DDOST, LRRC4C, RAB3IP, COMMD8, DEF6, STAM2,
NCKAP1, AHI1, POLR2J2, TAB1, ATP6V1D, SCG2, CCND1, PPP1R7, RND3, CREBBP, DHRS7, ZC3H7B, NPPC, DIAPH2, OSBPL6, RAX, LDB1, RASGRP1, PRR16, MCM6, TYW3, AMDHD1, TAFA2, LRIG3, TRMT2A,
METTL2B, TIMP2, BLM, TTLL1, TMEM106A, WDR70, TEX22, SERPINB9, COG2, ACKR3, CSTF3, THOC2, THOC5, CAPN1, EMID1, FITM2, FLRT3, PRKCG, DEF8, RPL27A, INTS3, MAPT, GYG1, GCHFR, THAP3,
HCK, ZSCAN21, MICAL1, MIS18BP1, GOLPH3, RELT, FAM133B, BARX2, LMNB2, LRRC59, LIN9, FAM162A, EIF5B, SLC25A48, SYNM, RRP1, NEDD4, KIF2A, SP140, PDSS2, GPKOW, H4C4, ZDHHC1, TIMCC, TRAPPC6A,
NADK2, SPOCK1, CASP7, TSFM, IRF9, EXTL3, MTMR6, EXD3, POLR2H, IER2, ACAT1, ADCK5, CREB3L4, KMT2E-AS1, TMC7, POFUT1, COPG2, FAM161B, RNASEH2B, ABHD5, ZNF607, TMEM39A, DDX46, CTNNA2, MAP6D1,
TWSG1, C1RL, AFMID, ZNF785, WRAP73, ERP29, FABP5, BCAR3, ADPGK, STEAP1B, OAZ1, TK1, ZC3H7A, LRRTM3, CREM, IER3IP1, NCKIPSD, CDC37L1, UBR7, ADAM17, SYNE2, LRRC71, NXPH3, TM7SF3, ATOX1,
RAB24, TBC1D25, FGF9, NLE1, USP38, WDR33, SAE1, AANAT, HSD17B6, AHCY, ZBTB33, CGRRF1, DNAJC11, SNX17, RBPJ, BACH2, SNORD32A, EIF2D, TULP3, STOML1, ZNF593, EP400, MIR449C, COXFA4L2, MTMR9,
TRIB3, ERLIN2, CDS2, PLPP6, SSNA1, KLHL27, TLR2, FOXM1, IFT38, CYP2U1, ALG13, ZNF354A, NUCB1, UBA6-DT, GTF2F1, MCFD2, ZNF611, ZNF786, MIR152, ACP2, FAM171B, ENDOG, TATDN3, CRLF3, ADPRS,
ANK3, ABCA17P, DUSP11, HPD, RPL10L, PCDHB7, SAAL1, SCO2, MAPK8IP3, TRPC4AP, PARP1, MIR22, MBD2, STIP1, FTO, TMEM272, CXCL2, SNX10, NDUFAF4, ARPC4-TTLL3, AARS2, ATP6V0E2, MMP10, NELFA, IFITM2,
ZNF548, SLC25A4, ZCCHC4, HLCS, ZNF268, NFE2L3, ELAPOR2, NOB1, ABCD2, ZNF184, SPECC1L, SLC25A37, FAM225A, TIAM1, PSMD8, CRTC3, ARV1, LRWD1, PCDHB2, NIPAL2, ZEB2, MIR148A, SAMHD1, TMEM223, AGPS,
SRXN1, TUBG1, PMEPA1, MYH11, STXBP3, OGFRL1, AHI1-DT, CD70, SCAP, KIAA0232, FNDC1, NBN, VPS37A, DAB2, ZC3H13, CIBAR1, HSBP1L1, FRMD4B, ZNF280C, KRTCAP2, ZNHIT6, NBPF1, EI24, SNORA52, DMAP1,
THAP8, TRIB2, ENTREP3, PPM1F, RFXAP, RPS28, PCDHA4, ZNF25, WDR5B, WIF1, KLHL3, CBR4, PTPRK, GFM1, RPL36A-HNRNPH2, CDC42BPG, DYNLT2, KAT5, MYO19, MRPL34, NDRG1, SLC38A10, DENND1B, SLC75A1, HIC1,
ITGA10, CELF1, PANK2, XTBD1, POLR1F, RPRM, HS1BP3, DRG2, GPRC5A, CGB2, GMPS, SUMF2, TPGS2, PNPLA4, RPL5, MAPK1IP1L, YME1L1, POLE2, BTC, SLC37A4, NCOA5, MMAA, MRM1, TRIP4, ALG10,
GLB1L3, SPATS2, COL6A4P1, IFFO1, MAT2B, CREG2, PDRG1, EXOG, FXR1, ACOT13, MACC1, PPIH, RPL38, PCDHGA12, RPL11, SIRT4, MYO5A, DNMT3A, LAPTM4A, HIBADH, DOP1A, SAMD10, AP5Z1, PPCS, PRKCQ,
BNIP1, POLR2J, PKNOX2, MICAL3, FXR2, CPNE4, CNNM3, MCM3AP-AS1, ZDHHC7, ERMP1, ZNF385A, TNFRSF10B, TLCD4-RWDD3, CRYZ, CSK, NTAN1, EIF4EBP3, C1QBP, CCNJ, UNC5B, MDM2, CACNG7, FBXL9P, FAM225B, DGAT2,
YKT6, PIP5K1C, NMT2, GTPBP4, CHD9, POLR2F, TUBE1, CD274, RCC2, ITGA1, SRRT, TTPAL, NUMB, FAM124A, N4BP3, CDIPT, MIR23A, PIGL, IL6R, TADA3, DEFB123, SOS1, PSD3, ERI1, TMT1B,
PES1, ITPKC, HTR7, TOR2A, AAAS, GPSM2, TMEM205, MOV10, DECR1, LINC00475, ZNRF2, KHDC1, ITGAV, PRPF6, UCHL5, CAMLG, AP2A2, GOT2, CLTB, AGFG1, BCL2L1, POLR3B, FAM199X, SGCE, TPH2,
CASP2, MARS1, RUFY2, HEXIM2, PPP1R37, CHMP5, USP32, STK4, HADHB, F2R, TBX1, LACTB2, AMPD3, RBM17, SLC16A9, CHAC1, KCNJ11, PRIMPOL, SMCHD1, SPEF2, OR2L13, CD8A, MORF4L2, GAPVD1, CLOCK,
HMOX1, ZNF219, SLC35B2, ZNF502, ANKRD52, IRAG1-AS1, BRWD1, COMTD1, NAA20, KRIT1, SNORD1C, VAMP1, NID1, CEP20, B3GALT4, BDH2, SLC36A1, CAB39, SPRYD4, GDF15, GUCY1B2, BATF2, HTR1E, POGLUT3, LPAR1,
H1-1, PHPT1, TMEM150A, IFI27L2, ISOC1, SELL, SELENOV, HAUS7, MRPS16, CCDC6, RAPGEF3, POLH, EEA1, SNHG4, GPR160, SPAST, PCDHGA11, KIFAP3, KIAA1143, PIK3R5, KIAA1328, CPE, BIRC3, ZNF761, FBXO7,
ZNF746, SELPLG, AMFR, CYRIB, RSBN1L, TEN1, CGB1, PIN1, ATP9B, TIGD7, RAB12, TBX21, SNHG11, RNF123, GPR156, LINC00240, NCOA4, HCG25, SLC2A5, CEBPA, SDC1, G6PC3, MAST1, H3C1, NUS1,
CLGN, HTT-AS, RBM19, CIAO3, PTK2, RINT1, ULK3, P4HTM, GRAMD1C, CCZ1B, PPP1R12A, ABCA15P, TRIM41, EIF3G, RFK, POLE, PEX1, TMEM128, FAF2, GEM, KCTD6, CATSPERG, FIBP, CRIPT, LIN7B,
NOL7, DGAT1, TNFRSF21, CCDC142, STARD3, DNM1, IQGAP2, USP2, FAM8A1, CPSF1, GGT7, HAAO, SGSM3, NOM1, PAK1, SLC11A2, ALOXE3, MCCC1, SNRNP40, TPI1P2, ZNF221, IPO9, CCZ1, YTHDC2, NMB,
ODAD3, SPATA2L, CYB5B, CHGB, TP53, ITM2C, NAE1, GSTP1, CERCAM, SNAR-G2, AFF3, ATN1, SRSF3, SRP9, MATR3, DIP2B, PPA2, YIF1A, CADM1, SLC30A5, B3GAT3, FADS1, TMEM255B, PIGH, BIRC2,
RBM10, TMEM131L, DPP8, RERG, TLR10, ATMIN, MIR4697, TCTN3, DOC2GP, METTL5, ZC3H10, SNAR-H, NMU, SLC37A2, ALKBH2, ANKRD18DP, CIB2, COIL, TEN1-CDK3, FBXL13, SLC60A2, ARHGDIA, GUSBP4, ACCS, KIF9-AS1,
RABGGTA, MKNK2, SLC35B4, MLNR, GPR176, NIPSNAP2, SNX19, KREMEN2, GNPDA1, COL8A2, RWDD3, TP53I11, SCARNA2, NOXA1, SRSF9, MIR330, ZFP36L1, PRDX3, TNFRSF11A, CHCHD1, NSG2, DUSP12, WASL, NDUFB9, CDC42SE1,
RNF224, MED23, FGD6, RUFY4, PUS7L, ACTR3B, ZDHHC18, CC2D1B, CYFIP2, RPL10A, TMX4, ZNF772, ZNF512, VPS13D, TMEM164, RADIL, POLDIP3, QSER1, UBAC1, DGKD, POMC, ARPC3, ZFYVE19, PCGF5, ELOVL7,
CRACR2A, PXDC1, SPINK2, AADAT, NSMCE1, PDGFD, LINC00466, ERCC6L2-AS1, DMAC2, ZNF75D, SNORD42B, UBE2O, GNAS, AQR, SGPL1, DCUN1D4, MAPKBP1, MAP3K5, ID2, POLM, RAB1A, PPP2CB, CD38, SNHG20, MIR636,
RBM45, TCHP, MED4, NDUFB7, PTGR2, PSMB4, ANKRD44, SLC29A1, PLEKHH3, HIF1AN, SLC13A2, LIMA1, CCDC149, TCN2, TSPAN6, PTGER1, SEPTIN2, SLC35A3, ALCAM, MAP3K1, RNF150, ANAPC2, DCLRE1B, DCP1A, NR1D2,
MED17, GATAD1, B4GALT6, ZNF3, DAGLA, QRICH1, NEXMIF, MAP3K20, GEMIN4, ZNF765, TNPO3, NOC3L, CEP135, RPLP0, MIR1915, NECAP2, CAPG, RTN4R, KCTD12, SLC39A1, ABHD1, MED25, GREB1L, ACTL8, ZNF180,
CENPF, RSAD1, KLHDC9, NCOA3, FAM131C, MEGF10, XYLB, ELAVL4, B3GLCT, JADE1, HSPA4L, BCRP2, NBEAL2, SCARA5, RAP1GAP2, RGMB, PIGC, PRSS21, ACER2, ATP6V1G2, BORCS5, MIR130A, TOX4, DHRS11, POMT2,
TRAF1, MTCH2, ZNF260, LRIF1, ZNF783, CETN4P, TIPARP-AS1, SH3GL1, ATXN7L1, DRC2, DPH2, THYN1, NGFR, SLC35B1, INKA2, RRS1, PPT1, FAF1, NMUR1, INO80D, ATG4C, B4GALNT1, SNAR-G1, PMPCB, GFI1,
PRCD, MYH7B, NTRK2, DDX20, NKIRAS1, PCDHGC3, HS3ST1, ITFG1, HECTD2, IARS1, GALNT14, GALNT11, HACD1, COPS4, ZMYND12, PFDN4, ANKS6, RAB14, TOMM20L, GHITM, ZNF329, PXN, ZNF266, CCPG1, TSTD2,
COQ10A, PDCD11, DHFR, CCDC63, CCDC163, AGO1, TRAM1, RNF138P1, EEF2K, PRICKLE3, KHDC4, ARL2-SNX15, CLUHP3, SGO2, MRPS2, NUP43, PYROXD1, RHOT1, CTPS1, IL1RAP, NSMAF, RAB11A, CAPN5, HM13, LAMTOR5,
MECR, RSF1, DNLZ, WDR27, ZNF18, KDM1A, BCL2L13, AQP3, PIK3IP1, KAT2B, CAMTA2, CNIH1, PINK1, NOP10, PDS5B, UTP25, TFIP11, DENR, CAMK2D, MTHFD1L, HDDC3, INPP5E, AHCTF1, TRAPPC11, ISM1,
METAP1, MPP2, DENND6B, CITED2, GUSBP1, ZNF627, SEC24D, TVP23B, TMSB10, RPL7L1, THUMPD1, CCDC69, ANXA7, GDE1, GSS, RGS9, GJC3, EXOSC6, PCYOX1, HACL1, SEC62, PPP1CA, NABP2, USP42, TMC5,
TAF13, MIR22HG, EID2B, TPST1, ZC3H12D, TBC1D9B, MIR197, SCRN2, RNF207, OAF, TMEM132E, ALDH6A1, COCH, KIF5A, CD200, FANCI, STEAP1, MIR1322, CT45A6, POM121, DDX18, ERMN, ZNF674, THAP2, FBXO34,
NPY1R, LIMK2, NKTR, SFI1, CASP10, TIGD4, PSMC3IP, ENOSF1, KLF10, JAK2, EPB41L5, MRGPRF, SLC50A1, IL17RB, PRKAA1, EIF4E2, SH3BGRL3, EPDR1, TEX261, TUBGCP5, CT62, RNF146, OCRL, RNF216P1, GRIK4,
PCP4, INTS1, MIR100HG, SLC39A11, FNTB, ZNF417, RERE, MTIF2, MREG, YDJC, UBFD1, SORL1, PRSS50, NFU1, SMYD3, FYN, ABCC10, GUCY2EP, RWDD4, TLR6, SNHG7, PSME3, MIR2277, CAMK4, WRNIP1,
ZBTB45, ROR1, CATSPER4, ADGRG6, CPEB3, LRRC36, TMEM219, PPIF, FCHSD2, POLR2J4, KCNC1, PCDHAC1, PRKAG1, MELTF-AS1, NDUFB3, SLC25A15, ERBB3, TMCO6, TLE3, NUP160, WDR18, ZNF384, RPL26L1, CHD1L, KIF20B,
LPGAT1, LMTK2, COG8, PIERCE2, NCOR1, PARP3, FAM32A, GTF2H2C_2, AURKAIP1, TMEM44, NDST3, H1-4, BOLA3, ZFYVE28, KCTD18, FGFBP2, CCDC88A, SOAT1, ZDHHC24, NLRX1, GPRIN1, CCR1, API5, GPATCH2, KRI1,
VEZT, PKN2, ZNF554, ACBD4, KIAA1191, RNF7, INPP5D, SLC48A1, TMED3, FEM1B, TBC1D19, CSPP1, KDM3B, MND1, PARM1, PRELID1, CILK1, ULK2, SECISBP2L, ABHD3, RPS20, DPH7, CFAP58, SCAF8, MOB1B,
TAMM41, ERICH6, MOB3B, MYSM1, ADAP1, PPOX, LMBRD1, ITGB3, CIBAR1-DT, STYK1, ALKBH5, PTPN9, EPHB1, EEF1A1, PTP4A2, POLR2D, ZNF337, RIC8B, ANKRD13D, RHOT2, CDC73, N4BP2, SPAG1, TRA2B, YTHDF2,
PRDX5, HINT3, MTERF1, ANKRD63, TUBB4A, MIR1281, GOLIM4, NCKAP1L, ADGRG3, C1QL4, IRAK4, MIR31HG, RP9P, RNLS, MAP4K5, L3MBTL1, LOH12CR2, PRRC2C, PRR23C, RALGAPA1, UNC13B, TLR1, GTPBP8, RAB18, OSGEPL1,
PIGO, SVIL, NCBP2, MYCBP, BLOC1S2, ASB8, PDLIM1, SLC25A51, CCDC83, NDUFB11, ZDHHC5, CRYBB2P1, XPR1, MCUB, ZNF346, GRK2, PARL, EOMES, FRY, RPL26, CNOT7, EPB41L2, PRDM4, PLPP3, FBXW5,
CXCL3, ZNF594, SRGAP3, BTBD18, PPP1R14A, ATAD1, SARAF, ZNF701, MSL1, TOPORS, RARS1, ZNF638, SPRYD7, GRIN3B, FRS3, PKN3, ENTPD4, FRG1, MEAF6, PPP6C, MESTIT1, EHD3, TUBBP5, GGNBP1, PDLIM2,
APBB1IP, SPG11, FBXO42, HYKK, TRIOBP, PSMD6, ATP6V1F, TTC13, RPS4X, ANP32B, TRIM61, ODAD1, CAPRIN2, RAD51D, RPL36A, OXR1, DNMT3B, CRK, LENG1, TM2D3, GGACT, ARF4, FAM78A, PKIG, SLC14A2,
MFSD11, NUDT17, TMEM106C, CRPPA, CT45A1, ARMC5, TMEM35B, MRPL58, UBE2Q2P1, STYX, ZNF341, CISD3, DDX6, BCAS4, PRR7, PAIP2, YLPM1, METTL9, SRM, ARL4A, CATSPERD, TMEM120A, HPDL, SLC16A14, RPGR,
POLR2C, SLC19A2, KMT2E, TESK2, POLR3A, PDE4A, BICDL3P, UBA6, DYNLL1, CPAP, AGAP2-AS1, STARD10, MS4A15, CCDC59, TIMM8B, KDELR1, PDS5A, MYO18A, QDPR, DHRS13, DTD1, CLU, GYS1, EFHD1, IWS1,
FHIP2A, PHF19, LSM10, RIMS1, PRAME, PBLD, KCNV1, PHAX, FAM66B, BRD7, NR6A1, GTF2H2C, CBLN2, SLC25A22, PLCB3, ZNF691, LRRC41, POU2F1, LPIN1, MOB3A, SLC35G2, NR2C1, SCN2A, DDX19B, MIR138-1,
ATG16L2, ZSCAN12, SLC61A1, TTYH1, COQ2, NAA80, FLT3LG, CDK11B, SNORD111B, ZDHHC6, TYSND1, GULP1, BPGM, IRAK2, SLC9A8, SNRPE, CDC123, EID2, TMEM184A, PPP1CB, S1PR4, MED12L, PFKFB2, RPIA, ABCA2,
TDRKH, ANKRD6, BOLL, LIX1, TUBB2A, RPL36, TOMM7, ROMO1, ATAD2B, DAZAP2, NSL1, USPL1, PEG10, UNC79, WIPF2, NCEH1, ODAD4, NHLRC1, P4HA1, VRK2, NRTN, ALPL, PRR14, ANKIB1, CD300A,
OSBPL3, CDK11A, SPOCD1, HOOK2, U2AF1, BEND3, KAT6B, TRIM14, MDP1, EEF1AKMT2, RETREG2, IZUMO4, CCDC7, AXIN1, DET1, SCN3A, COL19A1, BICRA, TADA1, PGAM1, PAK6, CUL5, CYP51A1, ABR, TRAF6,
RSPH3, SYCE3, ZNF767P, RUBCN, MIF4GD, ECHDC2, EXT2, HSPA2, ZNF251, UBL7, FLNB, HSDL2, DHX34, SMARCC1, LRRC8C-DT, MARCHF7, IFT74, MARVELD2, SMCP, PCDHGB7, IGF1R, FAM171A2, PTPRM, MOB2, SCO1,
TBC1D14, ACTR6, POGLUT1, POLR3E, NSMCE4A, RBBP6, PRPF18, GTSE1, TMBIM1, TOMM22, NFS1, RAB2B, LXN, SLC29A3, RPGRIP1L, RAF1, CLDN11, ADSS2, KLHDC2, TYW1B, WSCD2, FBXO4, GOSR1, VPS37D, SERPINI1,
CASP3, CERS5, RNF214, TLL2, MRPS33, CABP1, FAM3C, NDUFV1, ABCD4, CNOT10, TOM1L1, DTWD2, VTI1A, EMP2, SIPA1, TMC4, OMA1, SERTAD2, TATDN1, PCNA, TAF1C, SLC17A9, LAMC3, TSLIG3C, PCNX1,
AFF1, PSMB7, ATP5ME, SLC25A44, REEP5, TGM2, TMEM221, CD82, CYP4V2, LPAR2, SMTNL2, EIF3A, GEMIN7, SEC14L1, DCP1B, HCG11, SGTA, MIEN1, SOCS2, FAM66C, CALB2, UBASH3B, CHCHD5, SMARCD1, RPP14,
TBPL1, GPCPD1, VPS8, UBE2L6, EIF1B, FAM47E-STBD1, HSD3B7, ATG16L1, VPS13A, SDHAP3, ZNF114, MRPL38, IL12A, FASN, SH3GLB1, ZNF620, EDAR, DIRC3, TIPRL, RNF6, SLC43A1, PIGW, SLC25A5-AS1, UBN1, PDGFRL,
VPS13C, POLR2J3, EXD1, SPECC1, MARCHF5, MORN4, SLC35A1, WDR41, ZBTB11, FTSJ3, BECN1, MARCHF8, JDP2, LSM11, SLC5A10, ZNF425, NR4A3, FCSK, PPP1R15A, TBCE, KIZ, MTDH, TOR1AIP2, USP53, MARCHF3,
GAA, ZNF140, BAK1, NCAPG2, FBXO6, SRSF4, UTP6, CAB39L, FBXL8, TPD52L1, CDKN2A, HADHA, SETBP1, NOL11, TMEM18, PDZD9, FSCN1, GUCY1B1, MYO1D, ABLIM3, MBD1, GAB1, FAM50B, MLLT11, DPY19L1,
MINDY2, BRMS1, XKR5, RNF141, FBXO43, MIR4515, NAPB, TOMM6, GTPBP10, B3GNT7, RBM34, EPRS1, PSMD5, BTBD17, HEBP2, KIF15, SNAPC5, MB, IFT46, MZT2A, CEP104, NFKBIL1, MALL, PIR, ANTXR1,
CD80, AP4B1, PLXNB3, NT5DC1, USP15, HEATR5A, SLC9A5, TALDO1, IL17D, CTR9, RRP1B, UBE3D, ZNF75A, ABHD8, CELF5, TMEM65, RPS15, FUCA1, TDRD7, PRPSAP1, WFDC10A, MUS81, ZNF697, RMDN1, NIP7,
LMO1, TMEM41A, EML5, RPL3, IRF1, GSTA4, MYBPC1, DACT1, TMEM208, METTL2A, RGPD8, HINT1, INSYN2B, ADSL, ZNF34, TRIB1, HERC3, MNAT1, FCHO2, BOLA3-DT, GLDC, RPL23AP82, GATA6, VIRMA, ANO3,
SH3KBP1, RPP40, PUDP, ZFAND4, APOBEC3F, MIR3939, VPS36, ZBBX, APBB2, HYCC2, ZNF256, DYNC2H1, PRSS30P, DAGLB, IKZF3, SYS1, CENATAC, GRPR, SLC33A2, CRBN, PABPC4, BTBD1, PAH, ACAD10, ADAM32,
SLC25A38, NBPF10, ARSA, BNIP3L, HSPH1, PCCB, PFDN5, CMC1, HMGN5, NOL9, SETD1A, SPATA20, CDCA8, MEST, EARS2, TPCN1, GLTP, RHOC, LRRC42, HMSD, MZT2B, NEURL3, GRK4, VPS4A, CES3,
MICALL1, ZNF22, STAG2, CLDN1, ANKRD46, CEBPB, PLEKHJ1, TNFRSF14, SUGT1P3, MELTF, AHCYL1, PRPF40B, FA2H, LUC7L2, RNF39, SULF2, PXK, PPARD, ALG5, MAGEB2, R3HCC1, IL15RA, LRRC8C, ENPP4, PTPRE,
ARSK, ZNF138, CPNE3, HNRNPU, APBA3, PIK3CD, ZC3H14, TMOD4, DDX47, GAMT, CDK17, PCDHB10, KCNT1, ZNF205-AS1, BBS5, ARMC10, GALNT4, ASF1A, RPS3A, COQ10B, SLC27A2, TTC7B, FOXA3, ARHGAP22, ST3GAL5,
MIPEP, MCIDAS, HIBCH, DCTN1, NDST2, BAG1, SREK1IP1, OVCA2, ZC4H2, DOCK6, RP9, AP4E1, SMAD3, CASP8, TRAPPC5, PRDM1, ST6GALNAC2, TAF1B, BOD1L1, ATRN, TPPP3, ZNF589, PDCL3, TMEM134, TFAM,
NFKBIA, CLUL1, DBNDD1, ZNF641, ANKRD31, FAM168A, MRPL23, SLC67A2, OXTR, EIF2B4, HMGN3, MIR4521, SEMA3G, ZNF282, RCAN2, CCT2, SF3A3, TNR, GUK1, RNF144A, EMC9, SNORA17A, RIT1, FRA10AC1, RAB6A,
ANXA2P2, DENND4B, SV2B, CNR1, CHDH, CCDC144A, SRRM3, CASTOR3P, NRF1, PCDHGA2, KCTD19, CD1D, ZCCHC9, STAG1, NRG2, SMARCC2, AHSA2P, MKKS, ARL2, PHLDA1, SNRPD1, REXO2, PIGF, C2CD3, PRICKLE2,
MRPL17, C2CD4A, ZNF212, ATP10D, OSBPL7, CDC42SE2, NIPAL4, OTUD3, PALM3
